# gastrocnemius (part 3 of 3)

Organism: Rattus norvegicus
Source: TISSUES (Jensen lab), experiments channel; confidence from 1 to 5
Aspect: BrendaTissueOBO

The largest and most superficial muscle of the calf of the leg arising by two heads from the condyles of the femur and attaching to a tendon that becomes part of the Achilles tendon.

Genes annotated directly: confidence 0, BodyMap, continued:
Nek8, Smug1, C1qtnf5, Helz2, Syndig1, Fbxo46, D3ZLR0_RAT, Ednra, Cd68, Bclaf3, Urb2, Nipsnap1, Bicral, Lcp2, Slc30a6, D3ZX87_RAT, Mob3a, Arhgap28, Hoxc8, Ctns, Lrrn3, Agfg2, Ly6e, Eif2ak4, Slc27a3,
Drp2, Adam22, Ezr, Plac8, Zfp61, Gnas, Gse1, Akap7, Pdzk1, Rassf4, Fance, Zfp764l1, Slc25a14, Zfp708, Knop1, Htra2, Golm2, Plscr3, Zfp319, Akip1, Asb1, Bcorl1, Tbc1d12, Pde8b, Ssbp3,
Bmyc, Pi15, Rab39a, Pcare, Mnmip1, Prickle2, Sirt7, F1M3U4_RAT, Rn50_X_0714.1, Bdkrb2, Scrn1, Nnat, Rfc3, Mutyh, Upp1, Nap1l5, Fra10ac1, Cyp2d4, Klf12, Dusp13b, Tbx2, Afmid, Atf3, Nrxn1, Samhd1,
Ift25, Acsm5, Igsf7, Ankrd53, Pgap2, Fcmr, Syce1l, Chmp1b2, Rasgrp2, Gxylt2, Dvl3, Ssc5d, Ice2, Zfp12, Chrdl2, Clasrp, Hey2, Spaca6, Hoxd9, Adamts9, Zfp316, Slc9b1, Gp1ba, Nme4, Parp16,
Bean1, Lrrc71, Bcr, St8sia4, Eml3, Slc75a1, Cpt1c, Exoc3l1, Casz1, Mims2, Slc7a8, Kcna5, Tmem254, Nppa, Pdk3, Tnfrsf1b, D3ZXG4_RAT, Zbtb39, Cyp4f18, Prune2, Fcgr1a, Il18, Sf3b4, Ssh1, Gfra1,
Cchcr1, Ccdc157, Fgfbp3, Chlsn, Tmem219, Capn6, Bcl2l1, Tor1a, Tnfrsf4, Ncmap, Pp2d1, 1700109H08Rikl, Lsr, Aldh3a1, Mfap2, Sirt4, Ctif, Zbtb9, Cttnbp2nl, Ppard, Slc26a10, Snx11, Prkd2, Slc2a3, Nfatc2,
Rarres1, Mypop, Nnmt, Cptp, Mgat3, Mdga1, Lmod2, Slc18b1, Sbno2, Eme2, Glipr1, Dsel, Adra1a, Smc2, Lrrc45, Clec4a, Znrd1as1, Abhd14a, Dhx33, Adat1, Cfap141, Pvr, Ddx41, Galnt10, D3ZXT7_RAT,
Gpr183, Cc2d1a, Hoxc6, Matn2, Susd5, Pck2, Man1c1, Tlcd1, Kiaa1958, Ca8, Snap25, Pwwp3b, Hmox1, Clip2, Snx10, Cps1, Nhp2, Tsr2, Ulk3, Wipf3, Haus1, Zim1, Atxn7l2, Ifi47, Galk2,
Itgb2, Gmds, Ezh2, Ecm2, Fmnl1, Ttf1, Asb7, Adamts6, Zfp367, Ago4, Fam107b, Arhgef39, Ptgs1, Zfp717, Pi4k2a, Igh-6, Erf, Bmp4, Znf846, Spata6, Akap17b, Frmd8, Extl1, Flrt3, Rasl11a,
M0RDE0_RAT, Apbb1ip, Zfp324, Mta3, E9PSU5_RAT, Nek6, Zmym6, Piga, Igsf6, Prag1, Rapgef5, Slc35g1, Asah2, Ubald1, Rdh10, Hgh1, Prps2, Arhgap15, Pcdhgb5, Slc39a6, Rbm19, Gmppb, Pdik1l, Kctd4, E2f5,
Prim1, Ccdc134, Macroh2a2, Slc19a1, Limk2, Lhpp, Gem, Psmb8, Syt11, Nagk, Dtd2, Shf, Amdhd2, Pan2, Arid5a, Gxylt1, Lrrn4cl, Abhd3, Appl2, Hoxa7, Nynrin, Phlpp2, Zfp593, Metrn, Thy1,
Ankrd13b, Rftn2, Il15ra, Kctd21, Larp6, Tcf15, Pfas, Cnn1, Tnfaip8, Maml2, Scarf2, Tmem252, Notch4, Flvcr2, Papln, Sdc3, Arhgap45, Lrrc51, Tmem201, Fpgt, Rpgrip1l, Zfp14, Bok, Fmo3, Zfp267,
Rpusd1, Nudt5, Wdr76, Isg20l2, Dhdh, Ripk1, LOC102555377, Cadm4, Clmn, Pim1, Mvd, Gpn2, Arrb2, Nek10, Gpr22, Abcc8, Spr, Lrrc46, Tedc2, Rft1, Fas, Tlr4, Dnm3, Pllp, Klf13,
Nfkbie, Prkci, Slx4, Coro7-2, Spats2l, Insyn2a, Dppa5, Endov, Akr1b7, Ankrd54, Nrarp, Pde4c, Ebf2, Nemp2, Zfta, Zfp438, Dync2i2, Rex2l3, Plekhg3, Necab1, Pygb, Saysd1, Pigl, Lgals3bp, Slfn9,
Zbtb34, Glb1l2, Nmral1, Ca5b, Cep78, Plekha7, Fgfr4, Rwdd2b, Polh, Wdr73, B4gat1, Marcksl1, Bub1, Cldn15, Iqce, Rab4b, Fez1, Rom1, Pcdhgb6, Poc1b, Angptl4, Ncs1, Slpi, Rab23, Wwp2,
Rtp4, Ndn, Dnase1l3, C5h1orf159, Cdk14, Abca3, Plce1, Wdr83, Syce2, Clec2l, Zfp128, Dcaf15, Fyb1, Fnbp1l, Zfp518b, KACB_RAT, Vcam1, Lgi1, Bahd1, Hcn2, Speer4cl5, Purg, Rbm12, Mettl1, Nadsyn1,
Dcxr, Nsf, Zfp428, Lratd2, Prdm5, Slc22a4, Traf3ip2, Apob, Zfp420, Donson, Irf5, Polr1g, Capn10, Tipinl1, Bnc2, Med11, Itpripl1, Brd2, Grip2, RGD1559575, Porcn, Mad2l2, Cdh6, Parn, Wrap53,
Tex30, Tmprss5, Zfp687, Hspa12a, Cox4i2, Mrps2, D3ZQ54_RAT, Sgsm2, Dusp4, Gpr137b, Pus7, Ptgr1, ENSRNOP00000048585, Efs, Htr2b, Pygo2, Dhx37, Utp14a, Mthfsd, Mfng, Nhlrc3, Gstt3, Pabir1, Rbm43, C1qtnf1,
Kctd14, Il1r1, Scgb1a1, Cobll1, Tyk2, Otub2, Il34, Vxn, P3h4, Lrrc38, Atf7, Tradd, Zbtb2, Cactin, M0RAJ0_RAT, Tstd1, Gsdme, Hltf, E2f2, Gja1, Erich1, Slc11a1, Man2a1, Csgalnact1, Cyp2t1,
Dglucy, Agbl4-2, Lrg1, Pacs1, Zfp526, Rbks, Rnaseh2c, Plekhg1, Ing3, Exo5, Sh3glb2, Tmem8b, Thoc6, Zswim5, Sntb2, Pde3b, Prss53, Hpx, Zbtb24, Slc26a2, Rab30, Unc119, Zcchc4, Angptl3, Gpsm1,
Acy3, Mfhas1, Rhd, Rnase4, Litaf, Trim37, Colgalt2, Gprc5b, Smcp, Frmd3, D3ZL91_RAT, Shox2, Dact2, Phyhipl, Gja4, Cyp4v3, Hsd3b5, Wipf1, Ptk2b, Pdzd9, Ratnp-3b, Irgm, Nat10, Fabp5, Mpp3,
Rae1, Trip6, Npr1, Hlx, Ccdc112, Itfg2, Kash5, Samd4b, Tspan17, Abcb9, G2, Hpgd, Rars2, Hvcn1, D3ZLG3_RAT, Hmgcs2, Cbx8, Zfp36l2, Sema3f, Dennd2a, F1LUI2_RAT, Pitpnm2, Fzr1, Tcf7, Rasd2,
Lrig3, Stk11ip, Clec4a3, D3Z7Y4_RAT, Stox2, Jaml, Aplp1, Slc22a5, Rcor2l1, Pde5a, Qpct, Klf5, Coro7, Paqr3, F1M4G6_RAT, Atr, Carhsp1, Rps12l1, Lrrtm2, Adap2, Chsy1, ENSRNOP00000056277, Wnt11, Dennd2b, Lsm6,
Npff, Nudt16, Tusc3, Pex26, Serpina3c, Rbbp8, Angpt2, Mfsd4b3, Pcdhgc3, Ppp1r13b, Ikbke, Osr1, F2r, Mgat4b, Cadm1, Trim34, Itgb8, Ramp2, Cradd, Pstpip1, Npl, Cyp2j10, Lcn12, Cnrip1, Mindy4,
Nphs2, C5ar1, Tlr8, Rn50_10_0699.2, Aurkc, Tspan4, Rfx2, Ccdc22, Grem2, Zfpl1, Dtx4, S100g, Ncald, Dnph1, Hist1h4a, Mc5r, Katnip, Nppc, Srxn1, Epb41l4a, Zfp64, Phf6, Slc16a9, LOC691918-2, Syk,
D4A829_RAT, Cmtm2a, Csrp2, Depdc5, Apoc3, Ppp1r16b, Ppl, Lat2, Eps8l2, Zfp354c, Rnf26, Hoxc5, Vsig10l, Evi2b, Gpr17, Mark1, Pheta1, Hr, Prtfdc1, Susd4, LOC684762-3, Sox18, Rbmx2, Rara, Zdhhc2,
Arl16, Pgm3, Ca12, Lrrc28, Eid2b, Arl6, Fanca, Mblac2, Tmem198b, Bcl2a1, Slc35a2, Tmem196, Glt8d2, She, Prkar2b, Nipal3, Bbs5, Slc46a1, Ms4a6a, C10h16orf90, Kif1a, Rps10l1-2, Fam149a, Atrnl1, Mettl2a,
Wdr20, Sox17, Apcdd1, Plekhg5, Eef1akmt1, Cnnm2, Tmem79, Zfp455l1, Bend7, Thap7, E2f3, Nlrp1a, Ttc9, Amhr2, Rad51d, Ppfia2, Xylb, Srpx2, Pacrgl, Zfand2a, Brat1, Oasl2, RT1-A2, Rcan3, C4h2orf68,
Fxyd5, Commd2, Pom121, Sh2d4a, Eri2, Lrrtm3, Rgs12, Ofd1, Q6QI52_RAT, Whamm, Riox1, Zfp780b, Ccdc62, Bspry, Ap1s1, Dcbld1, Slc35b2, Top1mt, Amigo2, Aldob, Rasl12, Ttll5, Efhd1, Dcp1a, Nek1,
Fes, Ccdc158, Ca4, Itgae, Lfng, Ralgds, Tal1, Gpr160, Mip, Entrep3, Fzd6, Bri3bp, Zdhhc14, LOC317588, Fadd, Gpatch4, Zfp28, Saxo6, Dxo, Zfp276, Dync2h1, Spmip1, Prdm10, Naalad2, Igtp,
Pik3r6, Cyp21a1, Pdzd11, C8g, Unc5b, Them6, Slc35e2b, Tpsb2, Fam171a1, C2cd2l, Hebp1, Chp2, Ccp110, Zswim3, Nfatc4, Hck, Eri1, F2rl3, Zfp512b, Dph7, Mmaa, Kctd6, LOC102548927, Crisp2, Hoxa5,
Prox1, Armc5, Dip2a, C3, Crtc1, Gla, Pik3cg, Rab40c, Epha7, Spata1, Lctl, Dclk3, Il13ra1, Slc46a3, RT1-CE4, Rngtt, Rap1gap2, Mettl18, Pdp2, Tecpr1, Hao2, Slc1a1, Ccdc71, Naglt1, Omg,
Epha4, Gcfc2, Ackr4, Abcg1, Ift56, Cntln, Oaz3, Calb1, Kdm6b, Gusb, Gale, Sh3yl1, Klhl4, Dhrs13, Ppp1r16a, Daxx, Arhgap6, Plekhg2, Tubb3, Gpr34, Plxna2, Zfp764, Gga3, Cpm, Rps6kl1,
Galk1, Peli2, Snrpa, Bin3, Trim26, Golga3, Cnksr3, Tmco4, Ptprf, Tp53i11, Med25, Pcdhb19, Smim1, Vrk2, D4AE02_RAT, Nrip2, Ubox5, Brwd3, Klra1, F1M4I8_RAT, Gtpbp3, Hgf, Snapc2, Dll4, Zfp382,
Agt, Bora, Spata13, Kirrel1, Tmem237, Nfkbil1, Cers4, Arhgap26, Cstf2, Nek3, Cnpy3, Hipk4, Septin1, Nemp1, Sertad3, Btnl9, LOC100910497, Tecpr2, Chn1, Hpse, Ptger1, Usp29, Dact1, Oas1b, Apaf1,
Prkcd, Piezo2, Wdr53, Crabp1, Slc27a1, Actg2, Hspb9, Glyat, Marchf3, Pmaip1, Ttll11, Zfp653, Cpped1, Ccne2, Pyroxd2, Cmklr1, Vit, Coa8, Tulp3, Slc25a35, Il9r, Fam227b, Ldlrad1, Rrs1, Tnfrsf11b,
Foxred2, Gfod2, F7ETL6_RAT, Bicra, Gsg1, Spata25, Fam98c, Impa2, Slco1b2, Camkk1, Pcdhga10, Klhdc1, Pawr, Ift81, Krt222, Dpysl3, Vasn, Ttc21a, Ric3, Vsnl1, Tpi1, Stoml1, Tmem98, Nsmf, Ust,
Prkd1, Cma1, Mrgprf, Trarg1, Ptpn13, Arhgap30, Fgfrl1, Ssh3, Gnpda2, Lyset, Arhgap32, Etfbkmt, Rbp1, Timp1, D4A883_RAT, Ttc28, Cryba1, Pkhd1l1, Slc2a9, Capn5, Ccm2l, Ica1, P2ry12, Ednrb, C20h6orf136,
Ptpre, D3ZJD3_RAT, Spire1, Gon4l, Ncor2, Alox5, Ugt8, Arhgap42, Siglecf, Ifitm1, Pfkl, Smad7, Cdkn1a, Best1, Rhbdf2, Ttyh1, Bdh1, Eml6, Nrros, Stard6, Irag2, Hexd, Tedc1, Ptpro, Zbtb40,
Pitpnm1, Nxt1, Bend3, Lacc1, Engase, Lmnb2, Eif5a2, B4galt4, Itgb3bp, Map7, Ptpn23, Rwdd2a, Zfp472, Serpina3l, Rps19l4, Gbp5, Usp40, Lepr, Zfp418, Pitx3, Acat2, Zfp40, Pgghg, Pdia5, Spint2,
9530082P21Rikl, Cstf3, Cxcl16, Klhdc8b, Fbf1, Tram2, Fxyd7, Bhmt, Prcd, 2700097O09Rikl, Spin1, Mbd6, Mier2, Gsta2, Magi3, Anxa10, Cep162, Asb6, Gabpb1, Ctxn3, Prkag2, Ppidl1, P2rx5, Alg9, C8h11orf71,
Enpp5, Spry4, Neurl1b, Phf13, Tnfrsf19, Cinp, Dusp14, Ubqln2, Creb5, Fzd3, Gpr21, Tmem88, Apoh, D4A6V3_RAT, Tlr2, Gimap7, Pagr1, Mctp1, Il16, Pak1, A0A0G2KB28_RAT, Arsg, Adgb, A0A096MKG0_RAT, Hpcal1,
Myd88, Tubb2a, Pigm, Proser3, Hdac11, Scara3, Zc2hc1a, Grk6, Fbxo15, Ascc2, Itpkc, Klhl15, Fbxl12, Gk5, Agpat4, Mnt, Bicc1, Fam110b, M0RAW9_RAT, Pter, Suv39h2, Arsl, Foxs1, Dmbt1, M0R5Y8_RAT,
Syde2, Ebf3, Rn50_X_0691.2, Homer3, D3ZQW0_RAT, Lman2l, Ccdc82, Elmod3, Tgm4, Cish, Zdhhc8, Zfp780b-ps1, Dusp23, M0R9Y9_RAT, Icam1, Slc1a3, Socs3, Trpm4, Zfp52, Paqr9, Heph, Traf4, Dagla, Alg1, Mocs3,
Ogfod1, Pcbd1, F2, Nanp, Dtx2, Cspp1, Osbp2, Tanc1, Adam23, Lonrf2, F7F730_RAT, Cdk6, Tmem68, Siva1, Fgg, C1h19orf48, Slc25a2, Prp2l1, Masp2, Col8a2, Kbtbd8, Rnf24, Inpp5d, Higd1b, ENSRNOP00000066610,
Csrnp2, Pcdhga4, Cyb561, Atp2b4, Pprc1, C4a, Zfp41, Hist1h2ah, Angel1, Rab43, Mertk, Srrd, Map10, Arpin, Brf2, Ribc1, Tnfrsf13b, Brpf3, F1M269_RAT, Tcf7l2, Hmcn1, Usp11, Sdccag8, Madd, Wnt4,
Ifi44l, Cep95, Prima1, Them4, Rin3, Hps6, Zscan20, Tspy26, Rabl2, Nr6a1, Gdpd5, Vopp1, Aph1b, Serhl2, Egfl8, Ecd, Rfx5, Ormdl1, Sprtn, Malt1, Eps8, Zfp503, Sftpb, Birc3, Slc25a37,
Mkx, Sh3bgrl2, Vgll3, Zfp239, Meis1, Zfp426, Stxbp1, Trub1, Tepsin, Qtgal, Cep97, Ccl2, Dlg5, Gin1, Mpv17l2, Aatk, Apex2, Spp1, Pxylp1, Rhog, Batf3, Osbpl7, Ube2c, Kng1, Cdk2,
Dhodh, Rp2, Zdbf2, Igsf10, Musk, Cherp, Tsen54, Rab7b, Ahr, Cybrd1, Smim3, Cacnb2, Zbtb45, Samd11, Nin, Lrrcc1, Aacs, Cyp7b1, Nckap1l, Zfp617, Cdc25c, Adamts20, Pzp2, Cxcl10, Fgf18,
Gadd45b, Isg15, Sfrp2, Mvk, Commd5, Ska2, Crb3, Cobl, Has2, Pnpla3, Ralb, Zfp414, Cd300lg, Gnb4, Reln, Prodh1, Zfp78, Nt5c, Slc1a5, Hdac8, Khdrbs3, Zmynd10, Nrp2, Fam171b, Hfe,
Espl1, Msrb2, Icoslg, Casp9, Rarg, Mthfd2, Inf2, Mt3, Tnfaip2, Megf10, Pign, Pld4, Thg1l, Maob, Tshz3, Nthl1, Rnasel, Oxsm, Nox4, Fbxl6, Sgms2, Bpifc, Hmgb2, Rnf225, Ppm1h,
Ccdc17, Zfp964, Hook2, Spag1, Patz1, Tnip2, Cyfip2, Dok1, Tbc1d7, Faap100, Zfp300, Rab13, Rmp64, Mx1, Tnfsf13, LOC102555453, Pou6f1, Pigw, Usp46, Wfdc11, E4f1, Slc39a5, Cyp2c6, Chd3, Dusp19,
Cplx2, Snapc4, Efnb1, Cyp2u1, Trim59, Taf8, C5h1orf50, Pofut4, Lcmt2, Rbpms, Pgap4, Uchl3, Fam131b, Slc25a10, Mmp23, Etv6, E9PTV9_RAT, Fancf, Herc6, Lgals9, Plin1, Camk2n1, Fbrsl1, Msl3l2, Zfp609,
Hey1, Samd13, Ccdc71l, Fyn, B3gnt2, Tkfc, Lrrc74b, Rell1, Tgif1, Nfya, Glcci1, Cd14, C1qtnf3, Aplnr, Trim17, Lipt1, Abcg3l1, Tnfaip6, F1M556_RAT, Mt2, Inpp5e, Cep164, Aste1, Dcaf12, Cachd1,
Lurap1l, Snx8, Xkr8, Hsd3b3, Dhtkd1, Mettl25, Paqr6, Ophn1, Zfp449, Sema5a, Trim41, Rn50_13_0801.2, Ndc1, Saal1, Myrip, Map9, ENSRNOP00000064495, Cytip, Trim39, 4933427D14Rikl, Dzip1l, Smyd4, Tlcd2, Qpctl, Nop2,
Mall, Hinfp, Tet3, Polr3gl, Zfp9-2, Nt5c3b, Zfp513, Card6, Nagpa, Kctd1, Pml, Otud1, Klhl17, Lsm11, Slc36a4, C15h14orf93, Tead3, Cep135, Pear1, Gnb1l, Amt, Zfp458, Dock2, Tgfbrap1, Incenp,
Casp8, Tbx18, Abhd17c, Rps6ka4, Fgf2, Klkb1, Ankrd50, Emilin2, Slc2a13, Ncoa7, Upf3a, Gstm1, Extl2, Fst, Pop1, Enox2, Cyb561d2, Zrsr2, Ttc13, Mki67, Pcdhga9, Mcm9, Cmah, Cep76, Rxylt1,
Chpf, Znf865, Faap20, Arhgef26, Pex7, Zfp873, H2aj, Cd83, Bbs10, Iqgap2, Shc2, Creb3l1, Ghdc, Glipr2, Rps27a-ps28, Tlcd3a, Pnkp, Efcab7, Stimate, Snx32, Rnf34, Fam43a, Abraxas1, Plek, F1LSY9_RAT,
Mterf3, Cmtm3, Cfap69, C8h15orf61, Nme5, Bdh2, Kif20a, Spdya, Apoa1, Ret, Fgf9, Cidec, Paqr7, Slc24a5, Pla2g7, Rab32, Ptpn6, Hid1, Kiaa1328, Acvr2b, Zfp347, M0R921_RAT, Zfyve27, Wfikkn1, Atp11c,
Mogat2, Ogfod3, Rasef, Il4i1, Oscp1, Arhgap11a, Rnase2, Tceal1, Dync2i1, Wdr19, Wdr25, Pitx2, Selplg, Paxip1, Borcs5, Wnt2b, Jmjd7, Atrip, Rig1, Zfp455, Ppm1d, C2, Spice1, Lrrc29, Sec14l2,
Cryl1, Dhdds, Bbof1, Arsa, Lsm2, Ppp1r26, Bkgd, Pgls, Cd99l4, Caprin2, Ambp, Rccd1, Bax, Lgi4, Kpna2, Shd, Tspan33, Ahsg, LOC103691310, Proser2, Map3k8, Gc, Cpb1, Hivep1, Gss,
Carf, Cyth4, Dolpp1, Cntfr, Top3a, Creld2, C2h4orf46, Star, Sytl4, Zfp865, Atl1, Evi5l, Fmn1, Gja5, Dcp1b, Klhl25, Slc15a3, Gdf11, Rpl26-ps13, Zfp696, Zfp821, Rpp21, Trim11, Cd274, Pold1,
Nav1, Fbxo42, Tmem53, Cd8a, Tom1l1, Zmat1, Cul9, Gcm2, Oxld1, Tmem216, Prickle1, Airim, Zfp628, Nsg1, Ankrd26, Eefsec, Sema4b, Dixdc1, Mxra7, Sfxn4, Naif1, Tceal5, Dusp18, Pcnx3, Zfp862,
Toe1, Dock11, Tmem129, Simc1, Fam110d, Tmem39b, Slc12a7, Chrna7, Npy1r, Fam151b, Tyw3, Armc9, Irak3, Snai3, Arrdc1, Celsr2, Rerg, Wwc2, Atp10d, Alms1, Ptrh1, Llgl1, Slc26a11, Cdc42ep5, Zfp956,
Tmem268, Ccar2, Papss2, Mageh1, Ppp1r18, B3galt6, Bbs1, C1qtnf9, Pram1, Gata2, Hoxc4, Ccdc15, Gask1b, Eif5b-2, Pcdhga6, Cd300e, Bcl9l, Znhit2, Unk, Slc19a2, Lhfpl2, Nrtn, Erbb3, Slc22a17, Dnmt1,
Evl, Kiaa1755, RT1-CE5, B9d2, Rgl1, Pdcl, Pcdhga1, Zswim6, Lnx1, Ccr1, C19h19orf67, Arid3b, Dse, M0R6A8_RAT, Trim65, Pgap1, Bmp6, Rabepk, Tshz2, Slc16a4, Fstl3, Vav2, Thumpd2, Plekho1, RT1-N3,
Lgi3, Ube2l6, Fhip1b, Nxpe5l1, Cd38, Rp9, Fam199x, Pla2g4b, Thsd1, Nova1, Ackr2, Ap4m1, Klhl26, Hnrnph3, Cyp2c23, Cep295, Afg2b, Map2, Fnbp1, LOC100911902, Galnt16, Itih3, Cdkn2c, Ackr5, Trmt10b,
Actmap, Tcaf1, Rem1, Tfap4, Niban2, Drc8, Ube2d2b, Pigh, Drc9, Pkn3, Trim68, Ndor1, Chrd, Itpk1, Sulf2, Zfp219, Cenpn, Plcb1, Fgd2, Fgb, Zfp398, Zfp605, Klhl18, C10h17orf58, Gdap1,
Ccdc14, Plekha5, Zfp608, Sinhcaf, Spindoc, Tc2n, Mdk, Etv4, Rps4x-ps13, Usp30, Rbm15b, Mapkbp1, Srgap2, Alas2, Tchp, Mettl25b, Bcat1, Dusp12, Pip4p1, Disp1, Htatip2, Abca7, C1qtnf6, Fgfr2, Dock5,
Ccser1, Ubxn8, D3ZME3_RAT, Tmem260, Vma21, Tll1, Cyb5rl, Actr5, Pcdhgb1, D3ZWV2_RAT, Amer1, Eva1b, Pde10a, Rhno1, H2bc1, Adamts12, Gng2, Ttc21b, Eqtn, Cidea, Mmd, Ptgds, Numbl, Taf1c, Efr3b,
Aspa, Ano1, Cables1, Wnt9a, Entpd1, Zranb3, Cyp2c7, Aldoart2, Szt2, Cpa1, Ptprc, Wfdc2, Cyp2c12, Msr1, Morn1, Enpp4, Slc10a7, Ager, Dhx34, Bcar3, Kcnj14, Tprkb-2, Tmem253, Trmt10a, Doc2g,
Ryr3, Pacc1, Srd5a3, Capn15, Pgap3, Naglu, Gemin7, Napsa, Sufu, M0R4I5_RAT, H2ax, Cdk5rap2, Gchfr, Rsl1d1, Rfc5, Colq, Mitd1, Natd1, Tceanc, Phtf1, F1LZY4_RAT, Ltc4s, Itga9, Aaas, Megf9,
Dph1, Wdr89, Fam194c, Plekhn1, Wdr5b, Lekr1, Ctf1, Frrs1, Sh3tc1, Dnase1, Pcdhga5, Dzank1, Zfp830, Gramd4, P2rx4, Gtf3c5, Syde1, Ing1, Gpc6, Ldah, Yipf1, Cdh19, Coro2b, Accs, Fam32al1,
Bicd1, Hspbap1, Rce1, Chl1, B4galt5, Ncf4, Chst15, Il20rb, Polr2i, Caskin2, Wrap73, Sap30bp, Lat, Naprt, Odf1, Itga8, Tubgcp4, S1pr2, Sema3a, Tap1, Zfp51l1, Mxd1, M0RDJ9_RAT, Med26, Tor4a,
Pdlim2, Pola1, Stx1b, Rbp7, Tent5a, Dennd3, Cyb5d2, Frk, Plaur, Tsr3, Pomt1, Luzp1, Llgl2, Ppfia4, Cdc42ep1, Alpl, Txndc11, Med16, Ankrd16, Arhgef28, Specc1, Borcs6, Rcl1, LOC500350, Ubiad1,
Zfp560, Rhobtb2, Amz1, Kiaa0586, Ints2, Casp3, Ssx1, Mospd3, Stard13, Exog, Serac1, Mettl27, Ccsap, Tbc1d25, Dph2, Raver1, Grk4, Wfikkn2, Ecscr, Rpl19l4, Calr3, Tmem144, Lxn, Scamp4, Xylt2,
Tmem164, D3ZXG1_RAT, Cyp1b1, Tspan15, Bcl2, Septin10, Limd2, Xaf1, Cbfa2t3, Atp23, Cndp1, Cep112, Fbxl15, Bbs7, Septin6, Slc25a24, Cers6, Lyrm7, Rpgr, Dusp8, Mmp24, Rarb, L3mbtl3, D3ZS15_RAT, Dpp4,
Zc3h12a, Gan, Adh1c, Atxn7l1, Ldb2, Elac1, Stard5, Sac3d1, Cntrl, Slc9a1, Sp110, Cd46, Adarb1, Cacna1c, Mepce, Rwdd3, Mettl21a, Adgrl3, Inafm1, Tbx3, Fbxl18, Pycr1, Mthfr, S100a9, Chmp4c,
Armc6, Arrb1, Rfc2, Ubd, Senp1, Irf8, Cd99l2, Myof, Cyp26b1, Adgra2, Dpep2, Casp1, Papolg, Slc4a3, Eef1akmt4, Polg2, Plxna4, Suv39h1, Pced1a, Cdh11, Tctn1, Il6r, Prkcb, Maml1, Cdc25a,
Chad, Enoph1, Nsd2, F1LTN8_RAT, Wdr90, Zmat5, Arr3, Lipe, Rilpl2, Pts, Cadps2, Siral2, Glb1, Nog, Ifit3, Pcdhgb8, Napepld, Ptpn9, Elmo3, Itgb3, Miox, Inpp5b, Mill1, Tubb4a, Acox2,
Glrx, M0R660_RAT, Sigmar1, LOC684762-4, Ccdc59, Zbtb48, Zbtb49, Fam117b, Trmt11, Abl2, Hyls1, Sirpa, Ppp1r21, Adgrd1, Runx1, Evi2a, Ifit2, Vcan, Nsun6, Casp4, Taok3, D3ZGW6_RAT, Gucy2g, Procr, Slc27a4,
Rasa2, Armcx2, Ppp1r36, Tcea2, Letm2, Usp6nl, Scube2, Crocc, Chn2, Fgfr3, Eya2, C4h12orf60, Zbtb42, Lto1, Pomgnt2, Polm, Tpst1, Zfp827, Mmrn1, Cplane1, Csk, D3ZSF3_RAT, Tmem177, Haus5, Zcchc3,
Hps4, Hs3st5, Pla2g2d, Fah, Gna14, Apln, F1LVK8_RAT, Znf431l4, Rad1, Nectin2, Trim2, Polr1e, Tmem42, Coq4, Nr0b2, Gfra2, Swsap1, Hrg, Ankrd37, Smagp, Tp63, Sgk3, Cdca4, Tsku, Rttn,
Scn3a, Stard8, Frmd4a, Mturn, Lrtm2, Zfp474, Aplf, F1M7L9_RAT, Mecom, Dzip1, Lrrc1, Coro1a, Syne3, Cdc40, Nat1, Setl2, Dph6, Ctdspl, Map4k2, Gemin8, Adamts8, Slc29a3, Stx3, Setmar, Ttc23,
Tmem255b, Asl, Cln8, Pramef8, H1f1, Crnkl1, Ptpdc1, Mnda, Relb, Dnah11, Kif3a, Frem1, Mfsd4b, Prim2, Tnfrsf26, Arid4b, Irf7, Mettl8, Smpd3, Glis2, Fibin, Npr3, Rnls, Gprin3, Gbp6,
Cercam, Spryd3, Pinlyp, Kiaa0825, Trmt5, F1LXA1_RAT, Cmip, Pdpn, Cdr2, Ace, Rab33b, Setd6, Mex3d, Diablo, Fam169b, Da2-19, Adissp, Rad9b, Prdm8, Adora2a, Frs3, Psen2, Tmem63a, Sftpa1, Fzd1,
Tjp2, Plcd3, Glmn, Qtrt1, Cdyl2, Orai3, Gsdma, Chd1l, Rgs18, Cntn1, Nrm, Pmepa1, Cdc25b, Castor1, C19h1orf198, Slc50a1, Fam13c, Dck, Ccdc92, Nos3, Usp49, Gins2, Trim25, Apoa2, Bcl2l11,
C1h11orf24, Arid3a, Scly, Fbxo10, Slc9a9, Coq8b, Ptprcap, Ccdc39, Tbcel, Ampd2, Rup2, Ccn4, Adat2, Plxnb1, Hiat1-ps1, Ylpm1, Gas2l1, Pomt2, Nab2, 4930488N24Rikl, Pctp, Leng9, Trpc3, Acer2, F1LT30_RAT,
Zfp597, Zmat3, Mpped2, Klf16, Dcp2, Idnk, Dnajb13, Gemin6, Cdh2, Chrna1, D4AE42_RAT, Zbtb46, Tmem229b, Gatm, Exosc6, Pfkfb2, Tbl2, Atp13a2, Asap3, Ift74, Eola1, Rn50_13_0829.4, Arl10, Slc39a11, Gpnmb,
Phactr4, Arrdc2, Zfp846, Ccr5, Tamalin, LOC684762-2, Tmem25, Usb1, Aldoc, Hip1r, Kif26a, Prmt2ip, Tab3, Tmem18, Lyplal1, Sart3, Pde9a, Gcnt1, Amy1, Slc35b3, Src, Slc66a1, Pcdhgb4, Lsamp, Zfp136,
Retn, Cfap410, Tspyl5, Tipin, Atg16l2, Kiaa1107, Brd4, Sp140, LOC108349258, Rnaseh1, Alcam, Zfp605l1, Tlnrd1, Sh2b2, Gpr137, Sfrp1, Psmb9, Lilra5, Vps37c, Nt5m, Ebpl, Zfp53, Nmrk1, Cnksr2, Ube3d,
Bbs12, Hnrnpc, Bace2, Il10rb, Ier5l, Galnt15, Smpd4, Pcdhga2, Magea13, Sh3d19, Mbtps2, Armcx5, Tiam2, Pigo, Parm1, Dcaf17, Slc25a40, Hpdl, Smg8, Acer3, Zfp39, Lpxn, Kifc3, Hpn, Ndrg4,
Gspt1, Chst12, Arl11, Stx2, Mrm2, Sema3g, Gbp7, Ccrl2, Miso1, Ebi3, Tyms, Fdxacb1, Sec22c, Pcdhb14, Pla2g15, Zfp251, Pla2g2a, Rfx1, Slc38a7, Hacd2, Hmgxb4, Vav3, Ap5s1, Mrnip, Card10,
Zfp322a, Msantd2, Lrrc8b, Klhdc4, Zc3h10, Tlcd5, Slc9a7, Gstt1, Mark4, Col24a1, Mettl15, Khk, Plekho2, Ahnak2, Id2, Lhfpl5, Tyw2, Gsdmd, Cdh23, Inhca, Bbs2, Pcdh12, Nhej1, Nkd2, Vrk1,
Ptmal5, Ucp2, Slc38a9, Slc37a1, Vtcn1, Akap17a, Ogfod2, Pde3a, Tektip1, Rbm8a, D3ZNL9_RAT, Dclk1, Smad6, LOC257650, Dok2, Yju2b, Adck2, Gsta4, C1ql3, Trmo, Cmpk2, Slc66a3, Dok4, Kctd7, Dgkb,
Nsun5, Tmigd1, Btd, Ube2ql1, Zfp385a, Cep250, Rnf144a, Ugcg, Ntf3, Yrdc, Cage1, Nol6, Pot1b, Pih1d2, Rassf9, Ass1, Dbil5, Rad9a, Tp53rkb, Tmem45b, Ddo, Dkk3, Tmem222, Fan1, Plscr1,
Zgrf1, Alkbh4, Rusf1, Ncapd3, Tm7sf2, Scaf4, Siae, Xrcc2, Hacl2, Rgs16, Impdh1, Dgkq, Zfp13, Tas1r3, Aadacl4fm2, Osbpl3, Togaram1, Zfp366, Cyp4f6, Igf1r, Spata33, Vac14, Etv1, Adcy3, D4ABQ2_RAT,
Clic3, Irgq, Mrm1, Adcy5, Vwa5al1, Ajuba, Spty2d1, Rexo1, Pdgfd, Cd276, Serpina1, Slc25a13, Zfp423, Tbxas1, Ccdc102a, Usp54, Fcgr2b, Zdhhc24, Rps6ka1, Tmem62, Pi4k2b, Yeats2, Zfp174, Dynlt2b, Dnase1l2,
Zfp719, Gins4, Bloc1s3, LOC685406, LOC102555635, Rgs19, Snx24, Polr3g, Vom2r52l1, Lpin3, Wiz, Gltpd2, Naf1, Erg, Zbtb37, Rmdn2, Gng3, Fga, rCG_63658, Zfp523, Maff, Glb1l, Bach2, Kcne2, Gab2,
Slc35f6, Etv5, Pcdhga8, Nat8f3, Zfp9, Smo, Dock8, Id4, Phgdh, Cysltr1, Ca9, D3ZU53_RAT, Ucn, Dbn1, Pnma8b, Lrrc14, Mpg, Vsig10, Baz1a, Ssmem1, Atad2, Zfp273l-ps1, Mettl4, C4h12orf71, Dnaaf5,
Plpp5, Lrrc17, Lrrc32, Jrkl, Crhr2, Xxylt1, Rgs3, Epha2, Shtn1, Ccdc141, Dnaaf10, Pak4, Pik3cb, Mllt1, Slc18a2, Sts, Rbmxl1, Plagl2, Lrwd1, Eva1a, Rassf2, Sema4a, Gsap, Dlgap4, Parp12,
Rspo3, Dipk1b, Jmjd4, Akr1d1, Zfp467, Rnf207, Evc, Gpr88, Lmnb1, Ppm1m, Slc7a7, Reep4, Dlg4, Sapcd1, Ddx31, C1qtnf7, C7h19orf25, Ripor2, Dync2li1, Pcsk5, Cpap, Snx30, Fgf11, Ripk3, Cyp2e1,
Fpgs, Gls2, Braf, Fbxl2, Ammecr1, Pcp4l1, Cpne8, RT1-M3-1, Bmp5, Triqk, Tspan5, Acrbp, Tle3, Smco4, Fbxo33, Arg1, Ntf4, Sfi1, Fam151a, Neil1, Zfp329, Rap2b, Ldlrad4, Apoc1, Zfp365,
Pigv, Baiap2, Prex1, Dram1, Stk35, Abhd6, Dchs1, Ntng1, Scrn2, Urb1, Pgcka1, Fiz1, Slc2a5, Was, Sipa1l1, Cep170b, Slc17a5, Xpa, Ablim3, Tmem170a, Agtr1a, Cldn20, Zbed3, Kctd2, Mt1a,
Pax7, Zfp791, Nherf1, Bmf, Spred2, Mphosph8, C1h10orf88, Ccdc85a, Zfp287, Ift122, Wnt5a, Tbrg1, Fzd2, Klf2, Ciart, Zfand2b, Il17rc, Zfp629, Abitram, Elovl6, Sqle, Septin4, Myo1f, Tifa, Znhit1,
S1pr3, D3ZEN2_RAT, Nsg2, Adam11, Slc35d1, Dcakd, G2e3, Cul7, Lrrk1, Gabbr1, Foxo6, Hoxd4, Ccl11, Dlg3, Tfcp2l1, Abl1, Sfxn1, Zfp709l1, M0R5W5_RAT, Fam234b, Mdc1, Mtcl1, Calml4, Hils1, Pcbp3,
Svbp, Tbc1d32, Fanci, Serpinc1, Usp42, Pnpla6, Ston1, Gmeb1, Zkscan7, Kazald1, Slc68a1, Prickle4, Abi3, F1LYJ1_RAT, 2010315B03Rikl, Slc8b1, Notch1, Inpp1, Cpne2, Anp32a, Dipk2b, Rskr, Zfp112, Rgs14, Lpcat1,
Noc4l, Rpl39l1, Zc3h3, Carmil1, C4bpb, Col8a1, Slc61a1, Slc52a2, Dffb, LOC103695172, Fam184b, Ift43, Tha1, Ddx51, Rec114, Sh3bp4, Hacl1, Mesp2, Cramp1, Raver2, Cryzl1, Clec4a1, Lipt2, D4A0J6_RAT, C10h17orf107,
Itgad, Fbxl19, Pcdhga3, Micall1, Dus2, Plekha8, Srsf9, Zfp866, Znf48, Csf2ra, Comp, Cyb561a3, Gprasp3, Gtf2h4, Pir, Ces2b, Scyl3, Pex12, Phactr1, Nat14, Meak7, Helb, Ift57, Dennd6b, Gpr18,
Dennd4a, Klhl29, Prg4, Csnk1g1, Inca1, Hoga1, Tapbpl, Rhbdd2, Slc16a12, Pofut3, Dorip1, F1LT46_RAT, Sft2d3, Lclat1, Pum3, Marveld1, Col4a3, Cebpa, LOC100363289, Klhl2, Apold1, Sardh, Tgfb1i1, Zfp2, Akr1c3,
Zfp385d, Milr1, Nt5dc1, Tmem67, Anks3, Ddhd1, Lnx2, Ceacam9, Alg12, Ptrhd1, Clcn6, Tnfaip8l2, Noct, Hoxc9, Jazf1, Rbm28, Hpgds, Rab27b, Myl10, Tnni3, Pld5, Stmn2, D4ADP8_RAT, Nckipsd, Ptges,
Mmp19, Smpd2, Stc2, Map7d2, Nup42, Tmem51, Dennd11, Psme1, Zfp879, Clec2d2l3, Gpatch3, Crlf3, B3galt2, Cks1b, Pcdh18, Cwc22, Cmtm8, Zcchc10, Rhbdf1, Prmt2, Bcl2l12, Palm, Spout1, Adrb2, Lins1,
Ttll12, M0R606_RAT, Hps3, Ifih1, Cdkl5, Pold3, Isyna1, Tril, Esr1, Gimap5, Pfkfb4, Zdhhc13, Hdac10, Tspyl4, Map3k14, Zswim7, Mcm2, Dpep1, Trim13, Fbxw17, Ppm1e, Fbxo44, Obi1, Ifit1bl, Vstm4,
Mtap, Rgn, Dgkh, Ccbe1, Gli3, Slc1a2, Dnmbp, Lrrc8c, Gltp, Zfp346, Cwc25, Nav2, Rasd1, Il17ra, Ap3m2, Rac2, Zfp839, Acsf2, Lrp11, Dnal4, Als2cl, Pygl, Plekhm1, Comtd1, Klhl42,
Cyp11a1, Gipc2, Mapda, C2h4orf33, Galnt7, Arhgef18, Ddx59, Nebl, Ercc2, Snca, Pld2, Lmo2, Zfp182, Stk26, Pmp2, Plagl1, Fads3, Rasgrp1, Cyp4a8, Tnrc18, Naa40, Proca1, Gpx7, Tmem218, Anks1a,
C11h21orf91, Adgrg6, Tubgcp6, D4A422_RAT, Inhba, Abhd1, Dclre1a, Myo19, Wdr46, Vangl1, Lmf1, Kat2a, Fcer1g, Zbtb26, Ncam1, Cd86, Gap43, Pafah2, LOC102546963, M0R6N8_RAT, Unc13b, Hook1, Invs, Rybp, Gli4,
Tspan1, M0RAB1_RAT, D4ADN7_RAT, Lurap1, Npas2, Hps1, Tle2, Best3, Gas2, Mcm4, Abca8, Rergl, Neu1, Or51e1, D4A5L9_RAT, Rab38, LOC685391, Armcx4, Avpr1a, Kcnk6, Ddah1, Trappc14, Plpp6, Zscan22, Pola2,
Pycard, Kif3b, Gpm6a, Hbegf, Ctla2a, Arhgef15, Bud13, Zdhhc9, Foxk1, Wtip, Fbxo4, Cotl1, Cep89, Abtb2, Taf4b, Cabyr, Uba7, Cep295nl, Umod, Ptch1, Wdr4, H3c1, Hdgfl3, Mical1, Smg9,
Fam171a2, Acot11, Rbm48, Haus4, Dnaaf2, Spsb1, Snx16, Nphp3, Nr1i3, Ankrd42, Cep70, Timd2, Uap1l1, Tirap, Chac2, Pcdh7, Ap1g2, Ccdc125, F1M405_RAT, Slc38a6, Ckap4, Caap1, Fen1, Kcnt2, Adgrl1,
Pck1, Redic1, Rtn1, Abcd4, Rfx3, Lemd2, Metrnl, Galt, Elf4, Tmem150c, Slc26a1, Tbx1, Cxcr6, Rorc, Eif2ak3, Pnpla4, Dclre1c, Gatd1, rCG_33321, Uvssa, Ctu1, Agmo, Fntb, Hs6st2, Shq1,
Slc38a12, Folr1, Poli, Ddx55, Cenpl, Tbc1d10c, Wdr81, Arhgap39, Fbl, LOC100363112, Dqx1, Dnm1, B4galnt1, Tec, Klhl3, Tent5c, Pias4, Ift54, Ddb2, Aspn, Slc35c1, Mgat4a, F1LTG5_RAT, Heatr5b, Ccdc122,
Slc10a1, Nkain1, Gprasp2, Coch, Supt3h, Ptpn18, Apol11a, Mphosph9, Chit1, Slc36a1, Lyn, Cpxm1, Rnf44, Pfdn2, Mfsd12, Zfp169, Apobec1, Iqcc, Kif3c, Cdc42bpg, Kiaa0040, F8, Set, Ccdc137, Slc35a5,
L3hypdh, Spsb4, Prr5, Ccdc167, Nsrp1, Ears2, Mob3c, Mis18a, F1M034_RAT, Dnaaf9, Zfp143, Srfbp1, F1M520_RAT, Ppp1r14a, Tmem17, Pcdhga11, Irag1, Mcm6, Mmab, C10h1orf35, Edem2, Xk, Brme1, Cox15, Tk2,
Flt4, Il1rap, Dot1l, Usp18, Mtcp1, Spata20, Pcdhga7, Adamtsl3, Tma16, Adm, Pnpo, Stk39, C7h8orf76, D3Z942_RAT, Kcnj13, Zfp280b, Kcnn1, Fam222b, Exoc3l4, Tmeff2, Ntn1, Atg14, Eogt, Anpep, Hecw2,
Rassf5, Il1rl1, Slc12a9, Arhgap23, Zmym3, Btbd19, Cfb, Dclre1b, Slc40a1, Zswim9, Phykpl, Lrp12, Lmln, Plxna1, Sigirr, F1LU03_RAT, Lep, Irak2, Slc16a7, Bag4, Fbrs, Mgme1, Tk1, Pamr1, Plekha4,
LOC102556410, Afap1l2, Dock6, Polr1h, Lrch4, Ppp1r2l1, Rpp38, Fam107a, Morn3, Pdgfc, Znf780b, Zbtb8a, Pusl1, Ybx2, Recql5, D3ZE74_RAT, Zswim1, Ptafr, C1h9orf40, Jrk, Qprt, Fam180a, Vps33b, Il3ra, St6galnac2,
Gorab, Hspa4l, Sema3d, Ccdc18, Tasp1, LOC499565, Mad1l1, Polr2h, Tmem9, Ppp1r3b, Bid, Sema6a, Aif1, Harbi1, D3ZU48_RAT, Tpd52l3, Stard4, F1M5G7_RAT, Idi1, Lrrc61, Klf7, Cdr2l, Erg28, Lrsam1, Vegfc,
Qsox2, Dhrs1, Bmper, Katnb1, Kiaa2012, Rrp7a, Gk, Lama3, Wdr91, Myocd, Soat1, Prom1, Msantd5, Sh3rf1, Mab21l1, Adcy7, Runx1t1, Arl13b, Fbxl22, Crkl, Emilin1, Cdc14b, Tesk2, Pdxk, Pars2,
Zfp84, Laptm5, Unc45a, Abcg3l3, Slc2a1, Tlr5, Adck5, Gimap8, Fbln7, Ca11, Atp8b1, Cpz, Otulinl, Unc93b1, Ccdc77, Cyp4f17, Hmgcr, D3ZN57_RAT, Lpin2, Eipr1, Ska3, Nbeal2, Pfkp, Phf8l, Lcat,
C2cd3, Ush1c, Wdr59, Ap5b1, Rasl10a, Agap2, Trmt13, Tmem234, Zfp668, Btg3, Slc25a1, Insyn1, Acap3, Nop9, Hs1bp3, Susd2, Sox7, Calhm2, Zfp623, Tmem192, Adam4, Xrcc3, Phf12, Sesn2, Zfp872,
Adamts15, Eml2, Sap130, Cep192, Cdh1, Ift88, Hus1, Slx1b, Prdm15, Pip4k2a, Kcnh2, Ing2, Rab2b, Smyd5, Hpd, Adgrl2, Irak1bp1, Glyctk, F1M1J6_RAT, Slc35d2, Cbr3, Ints15, Chaf1a, Stab1, Loxl4,
Hacd4, Loxl1, Sec16b, Golm1, Ralgps2, Zbtb25, Zmiz1, Clcn5, Rag1, Nop14, Inip, Entpd6, Swap70, Rcc1, Ybx1-ps3, Zfhx3, Fkbp7, Kctd18, RT1-T24-3, Ptgis, Rrp1b, Psph, Dmxl2, Igsf8, Fancl,
Tpk1, Rnf32, Emc9, Slc25a29, Igf2, Fancc, Il17d, Hes6, Tada1, Crebl2, Rtl6, Ralgps1, Fabp9, C5h8orf88, N4bp2, Cabin1, Gcc1, Slc15a2, Dpyd, Blm, Gnl1, M0RD73_RAT, Mettl26, Naaa, Zfp511,
C18h18orf54, Asgr2, Cd53, Cdkl1, Fam229b, Sik1, Rab3d, Alg13, H2bc21, Rn50_20_0464.2, Pld1, Zscan25, Kit, LOC102555086, Vars2, Slc16a6, Zscan29, Med18, Cldn22, Heyl, Rab34, Rsad2, Slc26a6, Nol12, Cd300le,
Ctnnbip1, Tmem120b, Exosc3, Dusp15, Cgref1, Mad2l1bp, Terf2, H2ac1, Jade2, Chic1, Pias3, Men1, Uchl1, Bmp3, Gmeb2, P4htm, Gas2l3, Dennd1a, Proser1, Ntrk2, A3galt2, Exd1, Olfm1, Fam117a, Hemk1,
Tcp11l1, Spi1, Plcl1, Rsph3, Coxfa4l2, Inpp5f, Fbxo25, Dcun1d4, Syt14, Dach1, Pparg, Cacnb4, Zfp362, Pcdhb10, Cmtm4, Pald1, Nat9, Slc25a16, Pde1c, Gon7, Ptger4, Prr3, Cpa2, Tmtc2, Dalrd3,
Mtnap1, Gpsm2, Pxt1, Ikzf5, Clmb, Lrch1, Ppp2r1b, Pex6, Kctd12b, Ankrd44, Nup37, Fermt3, Stk10, Mblac1, Sox13, Bambi, Zfp748, Cspg5, Thap2, Sycp3, Sh3pxd2b, Coprs, Map1s, Serpine1, Mtmr11,
Phldb2, Osgin1, Pak1ip1, Magohb, Enc1, Telo2, Kap, Spring1, Sdf2l1, Tnnt2, Gask1a, Pspn, Hcls1, Arv1, Msantd7, Nsun4, Ercc6, Cryz, Spmip4

Identifier: BTO:0000506
Parent terms: is a leg muscle; part of leg
